# PMC6355829-mmc6.xlsx-3 Common Down-Regulat In treat-Unnamed 0

Organism: Homo sapiens
Source: Enrichr library Rummagene signatures
Set type: gene sets mined from supplementary tables of open-access papers
Resource: https://rummagene.com/

Labelled down (84):
- AMIGO2 (adhesion molecule with Ig like domain 2)
- ARID5B (AT-rich interaction domain 5B)
- ARMC7 (armadillo repeat containing 7)
- BACH1 (BTB domain and CNC homolog 1)
- BLOC1S4 (biogenesis of lysosomal organelles complex 1 subunit 4)
- BMP4 (bone morphogenetic protein 4)
- CCDC71 (coiled-coil domain containing 71)
- CCNE2 (cyclin E2)
- CDC42EP2 (CDC42 effector protein 2)
- CDCA4 (cell division cycle associated 4)
- CGAS (cyclic GMP-AMP synthase)
- CHSY1 (chondroitin sulfate synthase 1)
- COQ10B (coenzyme Q10B)
- CPT2 (carnitine palmitoyltransferase 2)
- CSTF1 (cleavage stimulation factor subunit 1)
- DCUN1D3 (defective in cullin neddylation 1 domain containing 3)
- DDX28 (DEAD-box helicase 28)
- DKK1 (dickkopf Wnt signaling pathway inhibitor 1)
- DTL (denticleless E3 ubiquitin protein ligase adapter)
- DYRK1A (dual specificity tyrosine phosphorylation regulated kinase 1A)
- ELF2 (E74 like ETS transcription factor 2)
- F3 (coagulation factor III, tissue factor)
- FEM1A (fem-1 homolog A)
- FNDC3B (fibronectin type III domain containing 3B)
- FOXO1 (forkhead box O1)
- FUT4 (fucosyltransferase 4)
- GDF15 (growth differentiation factor 15)
- GEMIN4 (gem nuclear organelle associated protein 4)
- GPR15 (G protein-coupled receptor 15)
- HOXA13 (homeobox A13)
- HPS6 (HPS6 biogenesis of lysosomal organelles complex 2 subunit 3)
- HS3ST1 (heparan sulfate-glucosamine 3-sulfotransferase 1)
- IPPK (inositol-pentakisphosphate 2-kinase)
- KBTBD7 (kelch repeat and BTB domain containing 7)
- KLHL8 (kelch like family member 8)
- KLHL9 (kelch like family member 9)
- LCMT2 (leucine carboxyl methyltransferase 2)
- MAML2 (mastermind like transcriptional coactivator 2)
- MARS2 (methionyl-tRNA synthetase 2, mitochondrial)
- MED18 (mediator complex subunit 18)
- MED9 (mediator complex subunit 9)
- MOCS3 (molybdenum cofactor synthesis 3)
- NHLRC2 (NHL repeat containing 2)
- NOCT (nocturnin)
- NPAT (nuclear protein, coactivator of histone transcription)
- PABIR1 (PP2A Aalpha (PPP2R1A) and B55A (PPP2R2A) interacting phosphatase regulator 1)
- PDE12 (phosphodiesterase 12)
- PDP1 (pyruvate dehydrogenase phosphatase catalytic subunit 1)
- PHLDA1 (pleckstrin homology like domain family A member 1)
- PHRF1 (PHD and ring finger domains 1)
- PRR12 (proline rich 12)
- RBL1 (RB transcriptional corepressor like 1)
- RBM15 (RNA binding motif protein 15)
- RIOX1 (ribosomal oxygenase 1)
- RUSC2 (RUN and SH3 domain containing 2)
- SACK1B (scaffolding CK1 anchoring protein B)
- SH3RF1 (SH3 domain containing ring finger 1)
- SIX1 (SIX homeobox 1)
- TANC1 (tetratricopeptide repeat, ankyrin repeat and coiled-coil containing 1)
- TDG (thymine DNA glycosylase)
- TNFSF9 (TNF superfamily member 9)
- TOPORS (TOP1 binding arginine/serine rich protein, E3 ubiquitin ligase)
- TP53RK (TP53 regulating kinase)
- TRIM23 (tripartite motif containing 23)
- TRIM32 (tripartite motif containing 32)
- TRMT10C (tRNA methyltransferase 10C, mitochondrial RNase P subunit)
- URB2 (URB2 ribosome biogenesis homolog)
- VPS18 (VPS18 core subunit of CORVET and HOPS complexes)
- YJU2B (YJU2 splicing factor homolog B)
- ZBTB17 (zinc finger and BTB domain containing 17)
- ZBTB39 (zinc finger and BTB domain containing 39)
- ZBTB45 (zinc finger and BTB domain containing 45)
- ZBTB6 (zinc finger and BTB domain containing 6)
- ZC3H12C (zinc finger CCCH-type containing 12C)
- ZIC5 (Zic family zinc finger 5)
- ZKSCAN8 (zinc finger with KRAB and SCAN domains 8)
- ZNF124 (zinc finger protein 124)
- ZNF136 (zinc finger protein 136)
- ZNF217 (zinc finger protein 217)
- ZNF365 (zinc finger protein 365)
- ZNF398 (zinc finger protein 398)
- ZNF526 (zinc finger protein 526)
- ZNF670 (zinc finger protein 670)
- ZSCAN25 (zinc finger and SCAN domain containing 25)

Study: PMC6355829
